Adult Synovial Sarcoma
Homo sapiens, DisGeNET, all sources

UMLS: C0278660
Class: Neoplastic Process

Score 0.1 to 0.3 (8):
BCL2, CD38, SSX1, SSX2, SS18, SYT1, TLE1, SSX2B

Score below 0.1, mostly text-mined (190):
CTAG1B, CTNNB1, CTAG1A, ERBB2, EWSR1, SMARCB1, CD99, BCOR, CCND1, CD34, EZH2, KIT, MET, TP53, VEGFA, PROM1, HEATR3, CDH1, CDKN2A, EGFR, FOXM1, HGF, IGF1, IGF1R, MDM2,
PDGFRA, SSX4, SS18L1, ATF2, MKI67, OAT, PAX3, MAPK1, MAPK3, CXCL12, SOX2, SOX10, VIM, PAX8, CXCR4, BANF1, HDAC9, FZD10, PRAME, CD274, ZNF654, ANKRD36B, SHCBP1, ALK, APC,
ATRX, BIK, CD68, CDK4, CDK9, CDKN1A, CDKN1B, CDKN3, CRK, MAPK14, DUSP6, EGR1, ELF3, ELK1, ENO2, EP300, EPHB2, ETFA, FGFR2, FOXO1, FOLH1, GSK3B, HLA-A, HLA-C, HMGA1,
IFNG, IGF2, IL1A, IL1B, IL6, INHA, KRT7, MAGEA1, MAGEA4, MB, MMP2, MMP9, MMP14, ABCC1, MUC1, MYCN, NEDD4, NKX2-2, NME1, YBX1, TBC1D25, PAX2, PAX7, PCNA, PDCD1,
ABCB1, PIK3CA, PIK3CB, PIK3CD, PIK3CG, PLK1, MED1, MAPK8, MAP2K7, PTEN, PTGS2, RAC1, RBBP8, RPL34, S100A4, SALL2, SAI1, TSPAN31, SLC3A1, SLC12A3, SMARCA1, SMARCA2, SMN1, SMN2, SRC,
STAT3, STAT6, SYCP1, SYP, ADAM17, TAGLN, TAP1, TAFAZZIN, TRBV20OR9-2, TGFB1, THAS, TNF, EZR, AIMP2, NR4A3, MLLT10, HMGA2, HBHR, NCOA3, AXIN2, SNAP23, MBD2, USP6, REPS2, VAMP3,
GRAP2, PIEZO1, GINS1, CIB1, AHSA1, HPSE, RASSF1, SIRT2, PPRC1, CIC, SIRT1, KCNH4, SMUG1, RNF19A, NGDN, POLDIP2, NUPR1, FLVCR1, SS18L2, PIAS4, FXYD5, NANS, SLC12A9, KIDINS220, MIB1,
PRM3, RASAL3, BRD9, LBH, KDM2B, CCNB3, KCNH8, PWWP3B, KLHL34, MIR145, MIR17, MIR183, MIR206, MIR92B, MIR761
